Anisometropia
Homo sapiens, Human Phenotype Ontology gene annotations

Inequality of refractive power of the two eyes.

Identifier: HP:0012803
Parent terms: is a Abnormality of refraction

Genes with this phenotype in their diseases (13):
- AP1G1 (adaptor related protein complex 1 subunit gamma 1): Usmani-Riazuddin syndrome, autosomal dominant (OMIM:619467, 1/6)
- CLCN3 (Cl-/H+ antiporter 3): neurodevelopmental disorder with hypotonia and brain abnormalities (OMIM:619512, 1/9)
- CYP1B1 (cytochrome P450 family 1 subfamily B member 1): Congenital glaucoma (ORPHA:98976, occasional)
- DOT1L (DOT1 like histone lysine methyltransferase): Nil-Deshwar neurodevelopmental syndrome (OMIM:621265, 1/9)
- FGFR2 (fibroblast growth factor receptor 2): Apert syndrome (ORPHA:87, occasional)
- KRAS (KRas proto-oncogene, GTPase): oculoectodermal syndrome (OMIM:600268)
- LTBP2 (latent transforming growth factor beta binding protein 2): Congenital glaucoma (ORPHA:98976, occasional)
- MYOC (myocilin): Congenital glaucoma (ORPHA:98976, occasional)
- NOTCH3 (notch receptor 3): autosomal recessive cerebral arteriopathy with subcortical infarcts and leukoencephalopathy 1 (OMIM:621295, 1/11)
- POGZ (pogo transposable element derived with ZNF domain): intellectual disability-microcephaly-strabismus-behavioral abnormalities syndrome (OMIM:616364, 2/10)
- RERE (arginine-glutamic acid dipeptide repeats): RERE-related neurodevelopmental syndrome (ORPHA:494344, occasional); neurodevelopmental disorder with or without anomalies of the brain, eye, or heart (OMIM:616975, 1/1)
- SLC35A2 (solute carrier family 35 member A2): SLC35A2-CDG (ORPHA:356961, occasional)
- TEK (TEK receptor tyrosine kinase): Congenital glaucoma (ORPHA:98976, occasional)
